Organism: Homo sapiens
Source: GeneSigDB
Tissue: Stem Cell
Study organism: Human
Platform: Illumina HumanWG 6 V1
Source paper: PMID 19331821, SuppTable31

Genes (23):
- ADGRG1 (adhesion G protein-coupled receptor G1)
- ERBB3 (erb-b2 receptor tyrosine kinase 3)
- PTGS1 (prostaglandin-endoperoxide synthase 1)
- BAALC (BAALC binder of MAP3K1 and KLF4)
- TEK (TEK receptor tyrosine kinase)
- HAPLN1 (hyaluronan and proteoglycan link protein 1)
- ADAMTSL4 (ADAMTS like 4)
- CMAHP (cytidine monophospho-N-acetylneuraminic acid hydroxylase, pseudogene)
- ABCA6 (ATP binding cassette subfamily A member 6)
- IL13RA2 (interleukin 13 receptor subunit alpha 2)
- PPP1R3C (protein phosphatase 1 regulatory subunit 3C)
- PTPRR (protein tyrosine phosphatase receptor type R)
- CDC50B (cell division cycle 50 P4-ATPase accessory subunit B)
- PTGIS (prostaglandin I2 synthase)
- MMP3 (matrix metallopeptidase 3)
- MGARP (mitochondria localized glutamic acid rich protein)
- SYNGR1 (synaptogyrin 1)
- CCN5 (cellular communication network factor 5)
- GALNT12 (polypeptide N-acetylgalactosaminyltransferase 12)
- SRGN (serglycin)
- DPT (dermatopontin)
- EPHB1 (EPH receptor B1)
- SCN9A (sodium voltage-gated channel alpha subunit 9)

Signature: StemCell_Pilgaard09_26genes
Supplement 3. Genes significantly regulated in ASCs as a result of a 14-day culture at ambient conditions.
